Gene list: phosphatase activity (GO:0016791)
Species: Saccharomyces cerevisiae
Database: YeastEnrichr library GO Molecular Function 2018
Set type: genes annotated to a Gene Ontology molecular function

Genes (49):
APP1, CDC14, DCR2, DET1, DIA3, DPP1, GEP4, GPP1, GPP2, HIS2, LCB3, LPP1, NEM1, PAH1, PDL32, PHM8, PHO11, PHO12, PHO13, PHO3, PHO5, PHO8, POA1, PPQ1, PSR1,
PSR2, PTC5, PTC6, PTC7, SDT1, SER2, SHB17, SIA1, SPO7, SSU72, TFC7, TIM50, TPS1, TPS2, TPS3, TSL1, UTR4, YCH1, YER134C, YKL033W-A, YMR027W, YNL108C, YOR283W, YSR3
